# 5,7-Dichlorokynurenic acid

Organism: Homo sapiens
Source: DSigDB
Evidence: PubChem bioassay activity

Targets (1):
- HPGD (15-hydroxyprostaglandin dehydrogenase): Potency 28.1838 uM; Potency 31.6228 uM
